Set: OXCT1
Species: Homo sapiens
Database: Harmonizome dataset Pathway Commons Protein-Protein Interactions
Description: 3-oxoacid CoA transferase 1. This gene encodes a member of the 3-oxoacid CoA-transferase gene family. The encoded protein is a homodimeric mitochondrial matrix enzyme that plays a central role in extrahepatic ketone body catabolism by catalyzing the reversible transfer of coenzyme A from succinyl-CoA to acetoacetate. Mutations in this gene are associated with succinyl CoA:3-oxoacid CoA transferase deficiency. [provided by RefSeq, Jul 2008] (NCBI Entrez Gene Database, 5019)
Link: http://www.ncbi.nlm.nih.gov/gene/5019
Set type: interacting protein
Association: protein-protein associations from low-throughput or high-throughput protein-protein interaction data
Measurement: association by data aggregation

Genes (205):
CEP290, TUBA4B, MDH1, GDI2, PGD, TMEM177, SEPTIN11, DTD1, IQCB1, UBC, C11orf58, HSP90AA1, GPC4, IDH1, CKM, PSMB3, TUBB2A, GDI1, PSMA5, SGSH, SMN2, SDHAF2, HSPA6, SVOPL, TCOF1,
DSG1, SPATA24, SCAF4, CPLX1, GEMIN2, TWF2, UCHL1, DNAJA1, SGPL1, CALB1, PSME1, FLNA, DSP, NUDT3, PSMA3, VAMP2, ALB, BPNT1, UBE2V1, IGHG1, LDHAL6A, HSPB1, ANKAR, DCD, ANXA2,
CALM1, IQGAP3, ATP6V1G2, HIRIP3, PEA15, MDM2, FLG2, FBXO2, RBBP7, TUBB4B, TPI1, CAB39, PFDN2, DPYSL2, UBXN7, HADHA, SLC25A3, WDR1, PPP3R1, FSCN1, EEF1A1, UQCRFS1, QDPR, LPCAT2, TUBB8,
PGAM1, TUBA1C, ATP1A1, TUBA1B, CNTNAP2, STXBP1, PSMB5, UBE2K, TRIM21, PSEN1, HSPA5, ITGA11, PLAUR, ATP5F1A, TUBA1A, MSR1, GNAI1, NEFM, CDIPT, NUP188, GEMIN4, ALDOA, THOP1, RNH1, BOLA2,
EMD, HBA2, HADHB, PSMA7, CALU, CBX3, YWHAB, PSMB1, SVIL, PSMA4, DRC4, ANGPT2, ADSS2, SYN2, PAFAH1B1, NUCLEOLIN, ENO3, SLC5A3, ASPH, HNRNPA2B1, SUCLG1, DDAH1, MAPK14, PSMA2, SDHA,
PTPN11, RAB3C, PEBP1, PGK1, CRISPLD2, FAR1, YBX1, PSMA6, TUBB, HSPD1, RAB1A, EXOC4, MTPN, TOR1AIP1, PTMS, PSMB7, MAPRE1, PCP4L1, MRPL16, EXOC1, HNRNPF, RAB14, S100A16, SEC16A, HRNR,
SUMO2, HSPA8, NME1, PSMB2, TUBB6, PSMA1, THBS1, TMEM9, CTTN, PRDX1, TUBA4A, LOX, ECH1, GRB10, RAB35, EIF5A, XPOT, TUBB3, PSMB6, GUK1, ACTB, SUCLA2, VAPB, LTN1, CKMT1A,
FYCO1, SKP1, MYG1, DYNLL1, MYH9, DNM1, VMA21, CKB, PRKDC, SH3BGRL2, NAP1L1, RRBP1, GSTM1, ERC2, SERPINH1, CALCOCO2, GAPDH, TFCP2, MAP1B, FH, PCP4, HSPA9, FLNC, SQOR, MYO1C,
UBE3B, TIMM9, MAG, ATIC, RCN2
